Organism: Mus musculus
Source: PathWhiz, Enrichment Map gene sets
Note: members projected from human orthologs

Genes (9):
- Adcy2 (adenylate cyclase 2)
- Cga (glycoprotein hormones, alpha subunit)
- Creb1 (cAMP responsive element binding protein 1)
- Fshr (follicle stimulating hormone receptor)
- Gnb1 (guanine nucleotide binding protein (G protein), beta 1)
- Gng12 (guanine nucleotide binding protein (G protein), gamma 12)
- Gngt1 (guanine nucleotide binding protein (G protein), gamma transducing activity polypeptide 1)
- Ppp1ca (protein phosphatase 1 catalytic subunit alpha)
- Prkacb (protein kinase, cAMP dependent, catalytic, beta)

Pathway: Intracellular Signalling Through FSH Receptor and Follicle Stimulating Hormone
Identifier: PW000448
